GO term: left/right pattern formation
Species: Danio rerio
Database: Gene Ontology annotations
Description: The pattern specification process that results in the subdivision of the left/right axis in space to define an area or volume in which specific patterns of cell differentiation will take place or in which cells interpret a specific environment.
Identifier: GO:0060972
Parent terms: is a regionalization
Child terms with annotated genes: determination of left/right symmetry (200); embryonic heart tube left/right pattern formation (7); left/right axis specification (3)
Aspect: biological process
Evidence codes: IBA biological aspect of ancestor; IGI genetic interaction; IMP mutant phenotype

Genes annotated directly (13):
- pkd2 (polycystic kidney disease 2): acts upstream of or within, IMP PMID:30080851
- bmpr1ab (bone morphogenetic protein receptor type 1Ab): acts upstream of or within, IGI with ZFIN:ZDB-GENO-111128-3 PMID:21980297
- gdf3 (growth differentiation factor 3): acts upstream of or within, IMP PMID:29140250
- fto (FTO alpha-ketoglutarate dependent dioxygenase): acts upstream of or within, IMP PMID:24503721
- nphp3 (nephronophthisis 3): acts upstream of or within, IMP PMID:20462968
- zmp:0000001301 (zmp:0000001301): involved in, IBA
- rbp7a (retinol binding protein 7a, cellular): acts upstream of or within, IMP PMID:26121141
- megf8 (multiple EGF-like-domains 8): involved in, IMP PMID:23063620
- slc25a25b (solute carrier family 25 member 25b): acts upstream of or within, IMP PMID:30080851
- hspb12 (heat shock protein, alpha-crystallin-related, b12): acts upstream of or within, IMP PMID:24140541
- ttc8 (tetratricopeptide repeat domain 8): acts upstream of or within, IGI with ZFIN:ZDB-GENO-070305-2, ZFIN:ZDB-MRPHLNO-080918-2 PMID:20643117; IMP PMID:20643117
- vangl2 (VANGL planar cell polarity protein 2): acts upstream of or within, IMP PMID:20305649; IGI with ZFIN:ZDB-GENO-070305-2, ZFIN:ZDB-MRPHLNO-080918-2 PMID:20643117; IMP PMID:20643117
- nkd1 (NKD inhibitor of WNT signaling pathway 1): acts upstream of or within, IMP PMID:20858476

Further genes annotated to more specific terms (191):
acvr1l, adap2, adcy2a, ahi1, alcama, apc, apela, apex1, apln, aplnra, aplnrb, arhgef11, arl6, atoh8, atp2a2a, atp2a2b, atp6ap1b, atp6v0d1, atr, axin1, bbs2, bbs4, bbs5, bmpr2a, cald1b,
camk2a, camk2g1, carmil3, catip, cc2d1a, ccdc32, ccdc39, ccdc40, cemip2, cenpf, cep104, cep131, cep162, cep20, cep290, cep70, cfap20, cfap298, cfap53, chd7, chrd, cirop, cnpy1, cxxc5a, dand5,
daw1, dld, dnaaf1, dnaaf11, dnah10, dnah5l, dnah6, dnah7, dnah9, dnai1.1, dnmt1, dnmt3ba, dnmt3bb.2, dzip1, ep300b, fgf8a, fgfr2, fibpb, flna, fn1a, foxc1a, foxc1b, foxh1, foxj1a, foxj1b,
foxk2a, foxk2b, foxn4, galnt11, gle1, gon4lb, gpr22a, grk5l, gsk3ba, hace1, hand2, hhex, ier2a, ift57, ift70, ift88, ikzf5, invs, ippk, kif7, kmt2d, llgl1, man1a2, mbd3b, mcamb,
meis1b, mib1, mical2b, mkks, mmp21, myo1d, ncln, ndrg4, nek8, nipbla, nipblb, nkx2-5, nme3, nog3, nomo, notch1a, nphp4, nucleolin, numbl, odad2, odad3, odad4, ofd1, pacrg, pak1,
pdlim7, pierce1, pitx2, pkp2, plcb2, poc1b, popdc1, popdc2, ppp2r3a, rad21a, rangrf, rargb, rbm24a, rbm24b, rfx2, rfx3, rnf115a, rp2, rpgrb, sap30l, scn12aa, septin6, sesn1, setdb2, sgcd,
shha, skia, smad5, smarcd3b, smo, smyd4, snx10a, sox1a, spaw, ssx2ipa, stk36, tafazzin, tbx1, tbx20, tbx2b, tbx5a, tbxta, tctn2, tdgf1, tdp2b, tead1a, tead3a, tram1, tsc1a, ttc12,
ttc17, ttc36, ttc39c, ttc4, ube2ia, ube2ib, ubxn10, vdra, vdrb, vgll4b, wdr18, wnt11f2, wtip, yap1, zfpm1, znf703
